Organism: Homo sapiens
Source: Gene Ontology annotations
Aspect: biological process
Evidence codes: IDA direct assay; IMP mutant phenotype; ISS sequence or structural similarity

Genes annotated directly (19):
- DUSP18 (dual specificity phosphatase 18): involved in, IDA PMID:12408986; IDA PMID:12591617
- DUSP21 (dual specificity phosphatase 21): involved in, IDA PMID:12408986
- DUSP3 (dual specificity phosphatase 3): involved in, IDA PMID:11863439; IDA PMID:7876121
- DUSP5 (dual specificity phosphatase 5): involved in, IDA PMID:7961985
- DUSP6 (dual specificity phosphatase 6): involved in, IDA PMID:8670865
- DUSP7 (dual specificity phosphatase 7): involved in, IDA PMID:9788880
- EPM2A (EPM2A glucan phosphatase, laforin): involved in, IMP PMID:11739371
- PTPN1 (protein tyrosine phosphatase non-receptor type 1): involved in, IMP PMID:14966296; IDA PMID:21135139
- PTPN11 (protein tyrosine phosphatase non-receptor type 11): involved in, IDA (has input MVP; happens during response to epidermal growth factor; occurs in fibroblast) PMID:15133037; IMP PMID:17562706
- PTPN12 (protein tyrosine phosphatase non-receptor type 12): involved in, IDA PMID:27134172
- PTPN13 (protein tyrosine phosphatase non-receptor type 13): involved in, IMP PMID:23604317
- PTPN2 (protein tyrosine phosphatase non-receptor type 2): involved in, IMP PMID:11909529; IMP PMID:14966296
- PTPN6 (protein tyrosine phosphatase non-receptor type 6): involved in, IMP PMID:17562706
- PTPN9 (protein tyrosine phosphatase non-receptor type 9): acts upstream of or within, IDA PMID:27655914
- PTPRF (protein tyrosine phosphatase receptor type F): involved in, IMP PMID:23358419
- PTPRJ (protein tyrosine phosphatase receptor type J): involved in, IDA PMID:10821867; IMP PMID:12475979; IDA PMID:12913111; IDA PMID:18348712; 4 more
- PTPRS (protein tyrosine phosphatase receptor type S): involved in, ISS
- PTPRZ1 (protein tyrosine phosphatase receptor type Z1): involved in, ISS
- TNS2 (tensin 2): involved in, IDA PMID:23401856

Further genes annotated to more specific terms (1):
- ACP4 (acid phosphatase 4)

GO term: peptidyl-tyrosine dephosphorylation
The removal of phosphoric residues from peptidyl-O-phospho-tyrosine to form peptidyl-tyrosine.
Identifier: GO:0035335
Parent terms: is a protein dephosphorylation
Child terms with annotated genes: peptidyl-tyrosine dephosphorylation involved in inactivation of protein kinase activity (1)
